Phenotype: subesophageal zone neuron
Species: Drosophila melanogaster
Database: FlyBase phenotype annotations (phenotypic class, or the anatomical structure affected)
Description: Any neuron (FBbt:00005106) that has its soma located in some subesophageal zone (FBbt:00051068).
Identifier: FBbt:00001972
Synonyms: SEZ neuron
Parent terms: is a CNS neuron
Child terms with annotated genes: FMRFamide SE2 neuron (1)

Genes whose perturbation gives this phenotype (3):
- cas (castor): cas<Δ1> PMID:20732418
- klu (klumpfuss): klu<212lR51C> PMID:20732418
- nab (nab): nab<SH143> PMID:20732418

Further genes annotated to more specific terms (1):
- svp (seven up)
